Organism: Mus musculus
Source: Alliance of Genome Resources curated wild-type expression
Aspect: anatomical structure

Genes expressed here (8):
- Eya2 (EYA transcriptional coactivator and phosphatase 2): (TS20, knock-in reporter) PMID:33715274
- Tnmd (tenomodulin): (TS20, RNA in situ) PMID:29453333; (TS21, RNA in situ) PMID:29453333
- Hoxd13 (homeobox D13): (TS20, RNA in situ) PMID:33497014; (TS21, RNA in situ) PMID:33497014
- Hoxa13 (homeobox A13): (TS21, RNA in situ) PMID:33497014
- Col11a1 (collagen, type XI, alpha 1): (TS23, RNA in situ) PMID:9560475
- Mkx (mohawk homeobox): (TS22, RNA in situ) PMID:33497014
- Gdf5 (growth differentiation factor 5): (TS22, RNA in situ) PMID:33497014; (TS21, RNA in situ) PMID:33497014
- Scx (scleraxis scleraxis bHLH transcription factor): (TS21, RNA in situ) PMID:29453333; (TS20, RNA in situ) PMID:29453333

Structure: forelimb tendon primordium
Identifier: EMAPA:38057
Parent terms: is a limb tendon primordium; part of forelimb
